Organism: Mus musculus
Source: Gene Ontology annotations
Aspect: molecular function
Evidence codes: EXP inferred from experiment; IBA biological aspect of ancestor; IEA electronic annotation; ISA sequence alignment; ISO sequence orthology; ISS sequence or structural similarity; TAS traceable author statement

Genes annotated directly (20):
- Abca1 (ATP-binding cassette, sub-family A member 1): enables, IBA; ISO; IEA
- Abca4 (ATP-binding cassette, sub-family A member 4): enables, TAS PMID:9202155; IBA
- Abcb1a (ATP-binding cassette, sub-family B member 1A): enables, EXP PMID:17709369; IBA; ISO
- Abcb1b (ATP-binding cassette, sub-family B member 1B): enables, IBA; ISO
- Abcb4 (ATP-binding cassette, sub-family B member 4): enables, ISS; IBA; IEA; ISO
- Abcb9 (ATP-binding cassette, sub-family B member 9): enables, IEA
- Abcc2 (ATP-binding cassette, sub-family C member 2): enables, ISS; IEA; ISO
- Abcc3 (ATP-binding cassette, sub-family C member 3): enables, ISO; IEA
- Abcc4 (ATP-binding cassette, sub-family C member 4): enables, IEA; ISS; ISO
- Abcc6 (ATP-binding cassette, sub-family C member 6): enables, ISS; IEA; ISO
- Abcc9 (ATP-binding cassette, sub-family C member 9): enables, IEA; ISO
- Abcd1 (ATP-binding cassette, sub-family D member 1): enables, IEA; ISS; IBA; ISO
- Abcd2 (ATP-binding cassette, sub-family D member 2): enables, ISS; IBA; IEA; ISO
- Abcd3 (ATP-binding cassette, sub-family D member 3): enables, IEA; IBA; ISO
- Abcg2 (ATP binding cassette subfamily G member 2 (Junior blood group)): enables, ISS; IBA; ISO
- Abcg3 (ATP binding cassette subfamily G member 3): enables, IBA; ISO
- Abcg5 (ATP binding cassette subfamily G member 5): enables, IBA; IEA; ISO
- Abcg8 (ATP binding cassette subfamily G member 8): enables, IBA; ISO
- Ipo8 (importin 8): enables, ISA PMID:11943485
- Ralbp1 (ralA binding protein 1): enables, IEA; ISO

Genes annotated directly: enables, IBA (18):
- Abca5 (ATP-binding cassette, sub-family A member 5)
- Abca6 (ATP-binding cassette, sub-family A member 6)
- Abca15 (ATP-binding cassette, sub-family A member 15)
- Abcb7 (ATP-binding cassette, sub-family B member 7)
- Abcb5 (ATP-binding cassette, sub-family B member 5)
- Abca8a (ATP-binding cassette, sub-family A member 8a)
- Abca3 (ATP-binding cassette, sub-family A member 3)
- Abca7 (ATP-binding cassette, sub-family A member 7)
- Abca17 (ATP-binding cassette, sub-family A member 17)
- Abca2 (ATP-binding cassette, sub-family A member 2)
- Abcb8 (ATP-binding cassette, sub-family B member 8)
- Abca13 (ATP-binding cassette, sub-family A member 13)
- Abca9 (ATP-binding cassette, sub-family A member 9)
- Abca12 (ATP-binding cassette, sub-family A member 12)
- Abca14 (ATP-binding cassette, sub-family A member 14)
- Abca16 (ATP-binding cassette, sub-family A member 16)
- Abca8b (ATP-binding cassette, sub-family A member 8b)
- Abcd4 (ATP-binding cassette, sub-family D member 4)

Further genes annotated to more specific terms (73):
Atp6v1e1 Atp2b3 Atp6v1c2 Atp7a Atp4a Atp1a4 Atp13a2 Abcb11 Atp12a Atp5mg Atp2b2 Atp6v0a4 Atp6v0b Atp6v0d1 Atp6v0e2 Atp13a1 Atp1a2 Tmem94 Atp6v1c1 Atp7b Atp6v1a Atp1b3 Atp6v1b1 Atp2c1 Abcc5
Atp4b Kcnj11 Abcc8 Atp1a3 Abcc1 Atp5f1e Atp6v0a2 Atp6v1g3 Abcb10 Atp13a5 Anxa5 Atp1b2 Atp2b1 Atp6v1f Abcc12 Atp2b4 Atp2a3 Atp6v0c Cpox Abcb6 Atp6v1g1 Tap1 Abcg1 Kcnj8 Atp13a4
Atp6v1h Atp6v1d Atp1a1 Atp6v1g2 Tomm20 Atp6v0d2 Slc36a1 Atp6v1b2 Atp6v0a1 Tcirg1 Atp6v0e Atp2c2 Lmbrd1 Abcc10 Atp1b1 Tap2 Atp2a2 Abcg4 Atp13a3 Atp2a1 Cftr Atp5f1b Atp6v1e2

GO term: ATPase-coupled transmembrane transporter activity
Primary active transporter of a solute across a membrane, via the reaction: ATP + H2O = ADP + phosphate, to directly drive the transport of a substance across a membrane. The transport protein may be transiently phosphorylated (P-type transporters), or not (ABC-type transporters and other families of transporters). Primary active transport occurs up the solute's concentration gradient and is driven by a primary energy source.
Identifier: GO:0042626
Synonyms: ATP-coupled transmembrane transporter activity; ATP-dependent transmembrane transporter activity; ATPase activity, coupled to transmembrane movement of substances
Parent terms: is a primary active transmembrane transporter activity; is a ATP-dependent activity
Child terms with annotated genes: protein-transporting ATPase activity (1); ATPase-coupled monoatomic cation transmembrane transporter activity (58); ATPase-coupled carboxylic acid transmembrane transporter activity (3); ATPase-coupled lipid transmembrane transporter activity (7); ATPase-coupled ion transmembrane transporter activity (24); P-type transmembrane transporter activity (34); ABC-type transporter activity (55)
